microRNA set: GCGCCGG
Species: Homo sapiens
Database: miEAA, miRBase Seed family mature

microRNAs (1):
hsa-miR-3195
